KNDC1
Homo sapiens, miEAA, miRTarBase mature

microRNAs (4):
hsa-miR-4432 hsa-miR-581 hsa-miR-550b-2-5p hsa-miR-5695
